Organism: Caenorhabditis elegans
Source: WormBase phenotype annotations

Genes whose perturbation gives this phenotype (1):
- nhr-23 (Nuclear hormone receptor family member nhr-23): (RNAi) WBPaper00003081

Phenotype: seam cells stacked
The hypodermal cells, which lie along the lateral body wall to form longitudinal stripes of epithelial cells underlying the alae, are misplaced such that they are stacked along the dorsal-ventral axis rather than forming a continuous row of adjacent cells .
Identifier: WBPhenotype:0000078
Parent terms: is a epithelial morphology variant
